Organism: Homo sapiens
Source: DSigDB
Evidence: PubChem bioassay activity

Targets (1):
- AHR (aryl hydrocarbon receptor): AhR Potency (uM) 45.0617 uM; Potency 61.2549 uM

Compound: CINNAMYL ANTHRANILATE
